Organism: Homo sapiens
Source: ChIP-Atlas target genes
Method: ChIP-seq peaks within 1 kb of the transcription start site, averaged over public experiments; at most 1,000 genes are listed

Genes ranked by mean peak score (4):
MTRNR2L2 MTRNR2L8 H1-2 FAM86B1

Factor: CRAMP1 (cramped chromatin regulator 1)
